Organism: Mus musculus
Source: Enrichr library CellMarker 2024
Set type: marker genes of a cell type
Resource: http://bio-bigdata.hrbmu.edu.cn/CellMarker/

Genes (10):
Mcm6, Uhrf1, H2ax, Ube2c, Ezh2, S100a4, Cks2, Hmgb2, Mcm5, Hmgb3

Gene set: Mesenchymal Progenitor Cell Lung Mouse
